Relations of Homo sapiens PTPN14 in MSigDB transcription factor motif sets, through Pathway Commons

PTPN14 has its expression controlled by ZIC3.